autosomal recessive nonsyndromic deafness 101
Mus musculus, Alliance of Genome Resources disease annotations

An autosomal recessive nonsyndromic deafness that has material basis in mutation in the GRXCR2 gene on chromosome 5q32.

Identifier: DOID:0110462
Synonyms: autosomal recessive deafness 101; AUTOSOMAL RECESSIVE NONSYNDROMIC HEARING LOSS 101; DEAFNESS, AUTOSOMAL RECESSIVE 101; DFNB101; GRXCR2-related condition
Parent terms: is a autosomal recessive nonsyndromic deafness
Evidence codes: IEA electronic annotation

Associated genes (1):
- Grxcr2 (glutaredoxin, cysteine rich 2): implicated via orthology, IEA based on GRXCR2 (Hsa)
